Organism: Rattus norvegicus
Source: Rat Genome Database disease ontology annotations
Evidence codes: IEP expression pattern; IMP mutant phenotype; ISO sequence orthology

Genes annotated directly (2):
- Kdr (kinase insert domain receptor): severity, ISO PMID:31596310 | treatment, IMP PMID:31596310
- Vegfa (vascular endothelial growth factor A): IEP PMID:31596310

Disease: adhesions of uterus
A uterine disease that is characterized by the presence of scar tissue which attaches the uterus to another structure.
Identifier: DOID:13812
Synonyms: band of uterus; intrauterine adhesions; intrauterine synechiae
Parent terms: is a uterine disease
